Organism: Homo sapiens
Source: miEAA, miRTarBase mature

microRNAs (29):
hsa-miR-204-5p hsa-miR-211-5p hsa-miR-3613-3p hsa-miR-3667-3p hsa-miR-371a-5p hsa-miR-371b-5p hsa-miR-372-5p hsa-miR-373-5p hsa-miR-4279 hsa-miR-4668-5p hsa-miR-4684-5p hsa-miR-4755-5p hsa-miR-4768-5p hsa-miR-4793-5p hsa-miR-486-5p hsa-miR-5003-3p hsa-miR-5006-3p hsa-miR-5088-3p hsa-miR-5193 hsa-miR-5196-3p hsa-miR-616-5p hsa-miR-623 hsa-miR-6507-3p hsa-miR-660-3p hsa-miR-6734-3p
hsa-miR-6809-3p hsa-miR-6833-3p hsa-miR-6838-3p hsa-miR-6870-3p

microRNA set: TM4SF20
